adenylate cyclase-inhibiting dopamine receptor signaling pathway
Danio rerio, Gene Ontology annotations

An adenylate cyclase-inhibiting G protein-coupled receptor signaling pathway initiated by dopamine binding to its receptor, and ending with the regulation of a downstream cellular process.

Identifier: GO:0007195
Synonyms: dopamine receptor, adenylate cyclase inhibiting pathway; dopamine receptor, adenylyl cyclase inhibiting pathway; inhibition of adenylate cyclase activity by dopamine receptor signalling pathway
Parent terms: is a adenylate cyclase-inhibiting G protein-coupled receptor signaling pathway; is a G protein-coupled dopamine receptor signaling pathway
Aspect: biological process
Evidence codes: IBA biological aspect of ancestor; IEA electronic annotation

Genes annotated directly (4):
- drd4-rs (dopamine receptor D4 related sequence): involved in, IEA
- drd3 (dopamine receptor D3): involved in, IBA
- drd2l (dopamine receptor D2 like): involved in, IEA
- drd4a (dopamine receptor D4a): involved in, IEA; IBA
